MBP
Homo sapiens, miEAA, NPInter mature

microRNAs (98):
- hsa-miR-934
- hsa-miR-34b-3p
- hsa-miR-1909-3p
- hsa-miR-515-3p
- hsa-miR-320b
- hsa-miR-3201
- hsa-miR-449b-3p
- hsa-miR-222-3p
- hsa-miR-10a-3p
- hsa-miR-27b-3p
- hsa-miR-4322
- hsa-miR-4262
- hsa-miR-138-2-3p
- hsa-miR-1266-5p
- hsa-miR-202-3p
- hsa-miR-451a
- hsa-miR-1910-5p
- hsa-miR-543
- hsa-miR-27a-3p
- hsa-miR-943
- hsa-miR-141-3p
- hsa-miR-378a-3p
- hsa-miR-449a
- hsa-miR-548n
- hsa-miR-136-3p
- hsa-miR-22-3p
- hsa-miR-149-3p
- hsa-miR-320e
- hsa-miR-34c-3p
- hsa-miR-561-3p
- hsa-miR-196a-3p
- hsa-miR-1197
- hsa-miR-1257
- hsa-miR-3192-5p
- hsa-miR-489-3p
- hsa-miR-504-5p
- hsa-miR-4314
- hsa-miR-662
- hsa-miR-377-3p
- hsa-miR-4273
- hsa-miR-551b-3p
- hsa-miR-885-3p
- hsa-miR-320c
- hsa-miR-1224-3p
- hsa-miR-532-3p
- hsa-miR-548t-5p
- hsa-miR-873-5p
- hsa-miR-599
- hsa-miR-16-2-3p
- hsa-miR-3170
- hsa-miR-200a-3p
- hsa-miR-371a-3p
- hsa-miR-506-3p
- hsa-miR-4316
- hsa-miR-502-3p
- hsa-miR-3162-5p
- hsa-miR-181d-5p
- hsa-miR-181c-3p
- hsa-miR-335-3p
- hsa-miR-516b-3p
- hsa-miR-124-3p
- hsa-miR-940
- hsa-miR-34a-3p
- hsa-miR-4282
- hsa-miR-3160-3p
- hsa-miR-519e-3p
- hsa-miR-181a-3p
- hsa-miR-4296
- hsa-miR-1914-3p
- hsa-miR-637
- hsa-miR-513b-5p
- hsa-miR-4265
- hsa-miR-1231
- hsa-miR-195-3p
- hsa-miR-365a-3p
- hsa-miR-1258
- hsa-miR-4328
- hsa-miR-609
- hsa-miR-935
- hsa-miR-93-3p
- hsa-miR-4270
- hsa-miR-3164
- hsa-miR-3148
- hsa-miR-320a-3p
- hsa-miR-513a-3p
- hsa-miR-30b-3p
- hsa-miR-449c-3p
- hsa-miR-3157-5p
- hsa-miR-19a-3p
- hsa-miR-494-3p
- hsa-miR-188-3p
- hsa-miR-181b-5p
- hsa-miR-10b-3p
- hsa-miR-629-3p
- hsa-miR-483-3p
- hsa-miR-3197
- hsa-miR-320d
- hsa-miR-764
